GO term: AP-1 adaptor complex binding
Species: Xenopus laevis
Database: Gene Ontology annotations
Description: Binding to an AP-1 adaptor complex. The AP-1 adaptor complex is a heterotetrameric AP-type membrane coat adaptor complex that consists of beta1, gamma, mu1 and sigma1 subunits and links clathrin to the membrane surface of a vesicle. In at least humans, the AP-1 complex can be heterogeneric due to the existence of multiple subunit isoforms encoded by different genes (gamma1 and gamma2, mu1A and mu1B, and sigma1A, sigma1B and sigma1C).
Identifier: GO:0035650
Parent terms: is a protein-containing complex binding
Aspect: molecular function
Evidence codes: IEA electronic annotation

Genes annotated directly (2):
- ap1ar.S (adaptor related protein complex 1 associated regulatory protein S homeolog): enables, IEA
- ap1ar.L (adaptor related protein complex 1 associated regulatory protein L homeolog): enables, IEA
